Organism: Mus musculus
Source: MSigDB 2026.2.Mm, GO cellular component

Members (32):
H2-M5, Sppl2c, H2-M11, H2-M3, H2-M10.1, H2-Q1, H2-T3, H2-M1, H2-M10.3, H2-M10.2, H2-M10.5, Sppl3, H2-M10.6, H2-T23, Sppl2b, H2-Q6, H2-Q4, H2-T22, H2-M10.4, H2-M9, Sppl2a, Canx, H2-D1, H2-T24, H2-M2,
H2-Q7, H2-Q10, H13, 2410137M14Rik, H2-Q2, H2-K1, Pkd2

Gene set: GOCC_LUMENAL_SIDE_OF_ENDOPLASMIC_RETICULUM_MEMBRANE
lumenal side of endoplasmic reticulum membrane
Exact source: GO:0098553
